Transcription factor: ZNF696 (zinc finger protein 696)
Species: Homo sapiens
Database: ChEA3 tissue library, skin
Content: genes co-expressed with the factor in samples of this tissue

Co-expressed genes (300):
ARMC6 LRWD1 ATAD3B DHX37 TTI1 SMPD4 NOC2L DMAP1 DHX34 SPOUT1 UNC45A DHX30 ANKRD34A RP1-273G13.1 PPAN TOMM40 MRM1 PRMT5 SLC25A11 PQBP1 RRP12 SH2B1 XRCC3 PPP1R35 SMG5
SPHK2 TXNL4A PPP1R16A TMEM203 TONSL PDCD11 THOP1 RELL2 MRPS7 TOP3A ALYREF RP11-76E16.2 PHB2 RP11-155G14.1 DDX51 AURKAIP1 VARS1 RRP1 GMCL2 ATP13A1 MBD3 MRPL20P1 PHC2 MYBBP1A HSD17B1
SF3B4 MIIP PPP1R37 MRPL57 TRMT1 NOL6 CLDN15 RCC1L CCAR2 JMJD4 GLI4 MED22 PXMP2 NELFA ZNF668 CTC-281F24.5 OBSL1 COQ8B GRWD1 AARS2 INTS1 TICRR POLL CTD-2134P3.2 PFAS
RP11-366M4.17 ZSWIM9 FBXL19 PYCR2 RNPS1 ASPSCR1 CTC-458A3.1 RHBDD3 YJU2 SPINDOC CTB-60B18.10 SSBP4 STK40 HAGHL POLD1 INTS11 ATP5PDP3 CLN6 CAD SWI5 BTF3P10 RP5-882O7.1 CTC-232H10.1 BOP1 CSK
SLX1A GCN1 AC073264.10 RP11-417N10.5 RP11-402L1.12 TAF6L KCNV2 SNAPC4 HIBADH SNRPB MELTF HNRNPA1P13 AC007325.3 AC023491.1 BRD9 MMP24 BRF1 ZBTB12 RCC1 RP11-72H11.1 SNAPIN U2AF2 NDOR1 LRRC41 AC019129.1
CHD4 GFER ZNF783 RP11-262H14.5 VARS2 C1orf35 CROCCP2 COL9A3 RPL10AP3 RRP7A BABAM1 XRN2 ARFGAP1 ARIH2 CLIC4P3 FBXL12 RP11-80H5.5 DGKQ POP7 IRF2BP1 RUVBL1 LRRC45 AC012512.1 PPP5C ESPL1
CLEC18A RNF220 RP11-601I15.1 TBL3 ATAD3A UBE2J2 WDR25 FARSA GALNT2 RPL8 RPL19P13 SENP3 ADRM1 LA16C-60H5.7 FJX1 UBE2S WDR6 NOP14 RALY PRMT1 CTA-215D11.4 RP11-146E13.5 CTRL E2F4 KIAA1958
FANCA SLC52A2 NCLN SLC4A2 SART1 SLC45A3 GPAA1 DDX54 CAPN10 INO80E FAAP100 CDK2AP2 DUS3L WDR46 TSR3 TWNK PES1P1 ACIN1 VPS4A C1orf122 CTB-50L17.10 HDHD5 RP11-344E13.1 RBM14 PABPC1P9
NXT1 OR8B1P DDX11 ITPA SLC25A24P1 BICD1 DOHH ANKRD13B CACTIN RP1-127B20.4 COG8 PCDHA2 KIFC1 TMEM198 CEP131 RP11-702C7.1 PRPF19 SMARCD1 WDR5 ABCB8 CDC37 MUS81 FOXR2 PELP1 WI2-88277B6.1
PDF ZNHIT1 KRT8P12 MCM7 TMX4 RABL6 GGT7 UBE2G2 RHOT2 POLR2E RP11-22B23.1 POLR3H URB1 NELFCD PPM1G TUFM CDK11B ZNF787 SLC39A3 ARFIP2 KLHL17 USP19 CD2BP2 SLC25A24P2 ACADS
CCT3 E4F1 LSM4 TRIM11 PLEKHJ1 FPGS LMNB2 ZNF205 ZNF687 MRPL38 AC073476.1 ZNF707 CFL1 PHF19 ZNRF2P1 EGLN2 SARS2 UBE2M PCBP4 RP11-157F20.1 RP11-419C19.1 DNAJC14 TCOF1 DDX12P TRIM28
EIF5A H2AX TUBGCP2 PIN1 PMPCA ZNF653 PCDHA3 SLX9 TP53TG5 SKIC2 RP11-681N23.1 PRKCSH KHSRP C19orf47 ELAC2 FAM27E3 PFDN6 ZNF582 E2F6P3 GRK6 PAQR4 FAM186B DCAF15 PMPCAP1 SLC19A1
